Organism: Candida tropicalis MYA-3404
Source: Gene Ontology annotations
Aspect: cellular component
Evidence codes: IEA electronic annotation

Genes annotated directly: located in, IEA (5):
EDC3, TPK1, BCY1, TPK2, DHH1

GO term: P-body
A focus in the cytoplasm where mRNAs may become inactivated by decapping or some other mechanism. Protein and RNA localized to these foci are involved in mRNA degradation, nonsense-mediated mRNA decay (NMD), translational repression, and RNA-mediated gene silencing.
Identifier: GO:0000932
Synonyms: cytoplasmic mRNA processing body; P body
Parent terms: is a cytoplasmic ribonucleoprotein granule
